# TBX21 (T-box transcription factor 21)

Organism: Homo sapiens
Source: RegNetwork

Targets (12):
- NELFCD (negative elongation factor complex member C/D)
- CCR4 (C-C motif chemokine receptor 4)
- FUT7 (fucosyltransferase 7)
- IL4 (interleukin 4)
- CXCR3 (C-X-C motif chemokine receptor 3)
- IL13 (interleukin 13)
- YY1 (YY1 transcription factor)
- GATA3 (GATA binding protein 3)
- CHST4 (carbohydrate sulfotransferase 4)
- PTGDR2 (prostaglandin D2 receptor 2)
- IL10 (interleukin 10)
- IFNG (interferon gamma)
